# MP:0006065 abnormal heart position or orientation

Organism: Mus musculus
Source: Enrichr library MGI Mammalian Phenotype 2017
Set type: genes associated with a phenotype

Genes (18):
- Tll1 (tolloid-like)
- Foxp4 (forkhead box P4)
- Mab21l2 (mab-21-like 2)
- Hoxb4 (homeobox B4)
- Hoxb (homeobox B cluster)
- Nodal (nodal growth differentiation factor)
- Vcl (vinculin)
- Acvr2b (activin receptor IIB)
- Fgf10 (fibroblast growth factor 10)
- Cited2 (Cbp/p300-interacting transactivator, with Glu/Asp-rich carboxy-terminal domain, 2)
- Otub1 (OTU domain, ubiquitin aldehyde binding 1)
- Pdlim3 (PDZ and LIM domain 3)
- Atmin (ATM interactor)
- Kif7 (kinesin family member 7)
- Bmp2 (bone morphogenetic protein 2)
- Lefty1 (left right determination factor 1)
- Sos1 (SOS Ras/Rac guanine nucleotide exchange factor 1)
- Zic3 (zinc finger protein of the cerebellum 3)
